Organism: Homo sapiens
Source: Harmonizome dataset CCLE Cell Line Gene CNV Profiles
Set type: cell line
Association: gene-cell line associations by copy number variation of gene across cell lines
Measurement: copy number variation by microarray

High copy number (40):
ALMS1P1 SLC25A13 ATRNL1 ZSCAN1 ZNF135 ZSCAN18 LOC100128398 ZNF606 C19orf18 LIN52 REREP3 OR4N3P TJP2 NLRP5 MIR3117 NLRP13 NLRP8 SGIP1 AGMO LINC01126 ZFP36L2 DPH6 THADA DEF8 FAM86DP
CHEK2P2 PPP1R2 MYO18B SYT4 MIR5583-1 MIR5583-2 LOC646862 ZNF584 ZNF132 KC6 TPGS2 SLC27A5 ZBTB45 LINC01148 PIK3C3

Low copy number (464):
MIR3612, XIAP, GOPC, DCBLD1, ROS1, TSHZ3, STAG2, ARL13A, FBXW10B, MIR4473, CMYA5, TENT2, RIPPLY3, PMCHL2, MCCC2, BDP1, CARTPT, UTP15, ANKRA2, BTF3, FOXD1, TMEM174, TMEM171, MIR4804, FAM151B,
MTRNR2L2, ANKRD34B, DHFR, SNORA47, ZBED3, CRHBP, AGGF1, F2R, OTP, S100Z, NCRUPAR, DMGDH, MIR5003, BHMT, BHMT2, JMY, MIR4803, MAP1B, PTCD2, MRPS27, LOC644936, SPZ1, MIR4474, MIR491, ERICH3,
ABO, TNPO1, CLCN3, COX8C, LYSET, MOAP1, GON7, UBR7, GOLGA5, CHGA, ITPK1-AS1, BTBD7, ZFYVE16, RPS23, KGD4, CDK7, CCDC125, CENPH, TAF9, CCNB1, SLC30A5, ZCCHC9, ENC1, HEXB, GCNT4,
GFM2, NSA2, RPL13, F2RL2, WDR41, F2RL1, TBCA, SCAMP1, THBS4, LRRIQ3, FPGT, TDP1, CALM1, IFNK, C9orf72, MSH3, REEP3, POLK, GPR68, TC2N, CATSPERB, GRK1, ATP4B, PPP4R3A, MARVELD2,
RAD17, TMTC2, NDUFB1, CPSF2, ATXN3, GSKIP, PAPOLA, AK7, ATG2B, SYNE3, SCARNA13, GLRX5, SNHG10, TCL6, TCL1B, TCL1A, SERPINA12, SERPINA4, SERPINA13P, SERPINA5, MIR3173, DICER1, SERPINA10, PPP4R4, IFI27L2,
SERPINA11, SERPINA9, SERPINA1, IFI27L1, IFI27, FAM181A-AS1, FAM181A, CCDC197, DDX24, OTUB2, ATP6AP1L, FCHO2, CD180, FAM169A, ZBED3-AS1, JMJD1C-AS1, HOMER1, POC5, MTX3, DLK1, SNORD113-1, SNORD113-2, MEG8, SNORD114-5, SNORD113-7,
SNORD114-4, SNORD114-2, SNORD114-3, MIR431, MIR665, MIR127, RTL1, MIR2392, SNORD114-6, MIR433, MIR493, MIR136, SNORD113-9, MIR337, SNORD113-4, SNORD113-6, MIR432, SNORD114-1, SNORD113-5, LINC01242, MIR3977, SCARNA18, TMEM167A, LHFPL2, SNORD114-15,
MIR379, SNORD114-8, SNORD114-27, SNORD114-31, SNORD114-11, SNORD114-30, MIR411, SNORD114-14, SNORD114-10, SNORD114-29, SNORD114-13, SNORD114-18, SNORD114-19, SNORD114-28, MIR380, MIR299, SNORD114-12, SNORD114-9, SNORD114-16, SNORD114-17, SNORD114-7, HMGCR, PSMC1, SERPINA3, DGLUCY,
SNORA11B, SLC25A47, BEGAIN, SLC25A29, MIR345, EML1, LGMN, MIR1193, MIR300, MIR1185-1, MIR376B, MIR376A2, MIR381, MIR654, MIR1185-2, MIR539, MIR889, MIR376A1, MIR543, MIR487B, MIR495, MIR494, MIR376C, MCTP1, MIR412,
MIR487A, MIR410, MIR377, MIR382, MIR668, MIR323B, MIR496, MIR409, MIR134, MIR485, MIR656, MIR369, MIR541, MIR655, MIR154, LINC01550, TRIP11, MIR1296, SERPINA6, ACOT12, MIR770, MEG3, EQTN, MOB3B, MAP4,
XRCC4, LINC02914, MIR1197, SNORD114-23, MIR329-2, SNORD114-21, SNORD114-26, SNORD114-22, MIR323A, MIR758, SNORD114-25, SNORD114-24, MIR329-1, SNORD114-20, NRDE2, FOXN3-AS2, SREK1IP1, SHISAL2B, LINC00523, WARS1, DEGS2, EVL, HHIPL1, YY1, LRRC19,
SETD3, MTAP, TMEM132C, SLC24A4, GSC, RASGRF2, ZNF366, TMEM161B-DT, LINC00642, HAPLN1, RGS7BP, CENPK, PPWD1, NLN, NBPF22P, TRAPPC13, TRIM23, RPS6KA5, WDR25, SLC7A1, VRK1, MEG9, FOXN3-AS1, PELO, PRIMA1,
SGTB, C14orf132, DICER1-AS1, CERT1, UNC79, ANKRD31, MIR876, COX7C, SNORD138, CCNH, AP3B1, MIR873, CRSP8P, CYP46A1, SSBP2, MIR9-2HG, MIR9-2, KCNK13, HTR1A, LOC100303749, PDE1A, IFT74, CAAP1, PLAA, DIMT1,
MIR3660, CETN3, PLK2, GAPT, ITGA2, CKMT2, PTGER3, MIR4280, NDUFS4, FST, TMEM161B, CCDC85C, CCNK, ERBIN, SNX18, HSPB3, RNF138P1, MIR449A, MIR449B, MIR449C, GPX8, CCNO, MCIDAS, DHX29, GZMA,
GZMK, ESM1, MTREX, KIF2A, LRRC70, MIR2277, NR2F1, RNF180, MBLAC2, POLR3G, ADORA3, SERINC5, CKMT2-AS1, MEF2C, MIR5687, PLPP1, TYW3, EDIL3, MIR581, EFCAB11, LOC646762, ACTBL2, TFDP1, FBLN5, SREK1,
DDX4, IL31RA, ANKRD55, RASA1, SMIM15, CDC20B, IL6ST, LOC100506422, LOC100129345, LYSMD3, ARRDC3-AS1, ARRDC3, ITPK1, BDKRB2, SPRNP1, TNNI3K, H2BW1, ARHGEF28, GPBP1, SETD9, MIER3, NR2F1-AS1, ASB2, TUNAR, ABCA1,
SYCE1, ADAMTS6, PDE8B, FPGT-TNNI3K, MAP3K1, IPO11, POU5F2, BDKRB1, CLMN, ZSWIM6, MOXD1, SLC38A9, CTBP2, SPI1, LINC03122, ERCC8, CWC27, CRYZ, ITGA1, IFNA16, JMJD1C, DEPDC1B, PART1, IP6K3, ELOVL7,
ARL15, SLF1, CCDC88C, VCAN, MAST4, L3MBTL4, ADGRV1, NDUFAF2, TEK, IFNA17, MIR4276, CEP44, FBXO8, TUSC1, HPGD, MLLT3, IQGAP2, IFNA4, ARB2A, IFNA14, CAMKMT, IFNA5, RAB3C, HACD4, PIK3R1,
IFNB1, FER1L6, KLHL9, IFNA21, IFNW1, FOCAD, IFNA6, IFNA13, DMRTA1, IFNA2, NTNG1, IFNA22P, FOXN3, RIN3

Gene set: U138MG
Human glioblastoma cell line; established from a 47 years old human male. (BRENDA Tissue and Enzyme Source Ontology, BTO_0002127)
